# positive regulation of Rac protein signal transduction

Organism: Xenopus laevis
Source: Gene Ontology annotations
Aspect: biological process
Evidence codes: IEA electronic annotation

Any process that activates or increases the frequency, rate or extent of Rac protein signal transduction.

Genes annotated directly (1):
- pik3cg.S (phosphatidylinositol-4,5-bisphosphate 3-kinase catalytic subunit gamma S homeolog): acts upstream of or within, IEA

Identifier: GO:0035022
Synonyms: up regulation of Rac protein signal transduction; up-regulation of Rac protein signal transduction; upregulation of Rac protein signal transduction
Parent terms: is a regulation of Rac protein signal transduction; is a positive regulation of small GTPase mediated signal transduction
Regulates: positively regulates Rac protein signal transduction
